# establishment or maintenance of polarity of embryonic epithelium

Organism: Drosophila melanogaster
Source: Gene Ontology annotations
Aspect: biological process
Evidence codes: IBA biological aspect of ancestor; IMP mutant phenotype; NAS non-traceable author statement; TAS traceable author statement

Any cellular process that results in the specification, formation or maintenance of anisotropic intracellular organization of epithelial cells in an embryo.

Genes annotated directly (6):
- crb (crumbs): involved in, IMP PMID:11740559
- par-6 (par-6): involved in, IMP PMID:11146625; NAS PMID:11740559
- Patj (patj): involved in, TAS PMID:12386932
- aPKC (atypical protein kinase C): involved in, NAS PMID:11740559; IMP PMID:19789180
- scrib (scribble): involved in, TAS PMID:10884224
- sdt (stardust): involved in, IMP PMID:11740559; IBA

Identifier: GO:0016332
Parent terms: is a establishment or maintenance of cell polarity; part of morphogenesis of embryonic epithelium
